lsamp
Homo sapiens, Harmonizome dataset GeneRIF Biological Term Annotations

limbic system-associated membrane protein. The protein encoded by this gene is a neuronal surface glycoprotein found in cortical and subcortical regions of the limbic system. During development of the limbic system, this encoded protein is found on the surface of axonal membranes and growth cones, where it acts as a selective homophilic adhesion molecule, and guides the development of specific patterns of neuronal connections. [provided by RefSeq, Jul 2008] (NCBI Entrez Gene Database, 4045)

Set type: biological term
Association: gene-biological term associations from literature-supported statements describing functions of genes
Measurement: association by literature curation

Genes (4):
CTAG2 HES1 KLF10 LSAMP
